Organism: Homo sapiens
Source: LncTarD

Targets, other relation (1):
- LUCAT1 (lung cancer associated transcript 1): Non-small cell lung cancer, transcriptional regulation, cytotoxicity(+); PMID 23672216, 25491133

Regulator (lncRNA or gene): NFE2L2 (NFE2 like bZIP transcription factor 2)
